Organism: Homo sapiens
Source: Harmonizome dataset Phosphosite Textmining Biological Term Annotations
Set type: biological term
Association: protein-biological term associations by occurrence of biological term in abstracts of publications describing phosphosite on protein
Measurement: association by text-mining

Genes (63):
ACACA, ACACB, AKT1, ASIC1, ATF2, ATP5PD, ATP6V1A, CAMK2A, CAV1, CREB1, CRTC1, CRYAB, DAPK1, DAXX, DLG4, DPYSL2, EIF4EBP1, FLT1, GABBR1, GABBR2, GATA4, GFAP, GJA1, GOLGA3, GRIN2A,
GRIN2B, GSK3A, GSK3B, HSPB6, JAK2, JUN, KCNJ11, KCNJ12, KDR, MAP2K1, MAP2K2, MAP3K11, MAPK1, MAPK10, MAPK14, MAPK3, MAPT, MTOR, MYBPC3, NOS3, PDIA3, PRKAA1, PRKAA2, PRKCD, PRKCQ,
PRKCZ, PTK2B, RAC1, RAF1, RPS6KB1, RYR2, SIK2, SLK, SP1, SPTAN1, SRC, STAT1, STAT3

Set: ischemic
